Organism: Homo sapiens
Source: Harmonizome dataset DisGeNET Gene-Disease Associations
Set type: disease
Association: gene-disease associations curated from genetic association studies
Measurement: genetic association by data aggregation from genome-wide association and other genetic association studies

Genes (2):
TBX15 SIX2

Set: Abnormality Of The Skull Base
An abnormality of the base of the skull, which forms the floor of the cranial cavity and separates the brain from other facial structures. The skull base is made up of five bones: the ethmoid, sphenoid, occipital, paired frontal, and paired parietal bones, and is subdivided into 3 regions: the anterior, middle, and posterior cranial fossae. The petro-occipital fissure subdivides the middle cranial fossa into 1 central component and 2 lateral components. (Human Phenotype Ontology, HP_0002693)
Link: https://www.disgenet.org/browser/0/1/0/C4025688
